Phenotype: decreased systemic arterial systolic blood pressure
Species: Rattus norvegicus
Database: Rat Genome Database, Mammalian Phenotype annotations
Description: abnormal decrease in the pressure in the arteries as the heart contracts and pumps blood into the arteries
Identifier: MP:0006264
Synonyms: reduced systolic blood pressure
Parent terms: is a decreased systemic arterial blood pressure

Genes whose perturbation gives this phenotype (8):
- Adamts16 (ADAM metallopeptidase with thrombospondin type 1 motif, 16): PMID:23185005
- Bmal1 (basic helix-loop-helix ARNT like 1): PMID:32306766
- C3 (complement C3): PMID:30256128
- Camk2n1 (calcium/calmodulin-dependent protein kinase II inhibitor 1): PMID:31327268
- Cfb (complement factor B): PMID:28739975
- Gper1 (G protein-coupled estrogen receptor 1): PMID:30354811
- Rarres2 (retinoic acid receptor responder 2): PMID:29906243
- Ren (renin): PMID:21242461
